microRNA set: KIF3A
Species: Homo sapiens
Database: miEAA, miRTarBase mature

microRNAs (125):
hsa-miR-1224-3p hsa-miR-1228-3p hsa-miR-1260a hsa-miR-1260b hsa-miR-1281 hsa-miR-1292-3p hsa-miR-1294 hsa-miR-1297 hsa-miR-1304-5p hsa-miR-142-5p hsa-miR-150-5p hsa-miR-155-5p hsa-miR-1827 hsa-miR-188-3p hsa-miR-188-5p hsa-miR-1910-3p hsa-miR-1915-3p hsa-miR-1976 hsa-miR-19a-3p hsa-miR-19b-3p hsa-miR-24-3p hsa-miR-2467-3p hsa-miR-26a-5p hsa-miR-26b-5p hsa-miR-3156-3p
hsa-miR-32-3p hsa-miR-342-3p hsa-miR-3612 hsa-miR-377-5p hsa-miR-3915 hsa-miR-3928-3p hsa-miR-3929 hsa-miR-3934-5p hsa-miR-4252 hsa-miR-4257 hsa-miR-4279 hsa-miR-4282 hsa-miR-4284 hsa-miR-4316 hsa-miR-4465 hsa-miR-4478 hsa-miR-4485-5p hsa-miR-4496 hsa-miR-4537 hsa-miR-455-3p hsa-miR-4649-3p hsa-miR-4695-5p hsa-miR-4722-3p hsa-miR-4722-5p hsa-miR-4726-3p
hsa-miR-4755-3p hsa-miR-4768-3p hsa-miR-4780 hsa-miR-4793-3p hsa-miR-485-5p hsa-miR-5008-5p hsa-miR-508-5p hsa-miR-5089-5p hsa-miR-545-5p hsa-miR-548a-5p hsa-miR-548ab hsa-miR-548ad-5p hsa-miR-548ae-5p hsa-miR-548ak hsa-miR-548am-5p hsa-miR-548ap-5p hsa-miR-548aq-5p hsa-miR-548ar-5p hsa-miR-548as-5p hsa-miR-548au-5p hsa-miR-548av-5p hsa-miR-548ay-5p hsa-miR-548b-5p hsa-miR-548bb-5p hsa-miR-548c-5p
hsa-miR-548d-5p hsa-miR-548h-5p hsa-miR-548i hsa-miR-548j-5p hsa-miR-548k hsa-miR-548l hsa-miR-548o-5p hsa-miR-548w hsa-miR-548y hsa-miR-552-3p hsa-miR-559 hsa-miR-5590-3p hsa-miR-562 hsa-miR-5687 hsa-miR-5697 hsa-miR-6086 hsa-miR-6089 hsa-miR-619-5p hsa-miR-623 hsa-miR-6499-3p hsa-miR-650 hsa-miR-6504-3p hsa-miR-6506-5p hsa-miR-6511a-5p hsa-miR-6513-3p
hsa-miR-6516-5p hsa-miR-665 hsa-miR-6727-3p hsa-miR-6747-3p hsa-miR-6764-5p hsa-miR-6765-5p hsa-miR-6778-3p hsa-miR-6780b-3p hsa-miR-6808-5p hsa-miR-6814-5p hsa-miR-6821-5p hsa-miR-6840-3p hsa-miR-6866-3p hsa-miR-6884-5p hsa-miR-6893-5p hsa-miR-7151-3p hsa-miR-7160-5p hsa-miR-7703 hsa-miR-7977 hsa-miR-8054 hsa-miR-8062 hsa-miR-8066 hsa-miR-888-5p hsa-miR-933 hsa-miR-940
